Disease: neurodevelopmental disorder with neuromuscular and skeletal abnormalities
Species: Homo sapiens
Database: GenCC gene-disease validity submissions
Identifier: MONDO:0859236

Genes (1):
- NRCAM (neuronal cell adhesion molecule): moderate (autosomal recessive, Ambry Genetics); strong (autosomal recessive, Labcorp Genetics (formerly Invitae)) PMID:30763456 PMID:35108495; moderate (autosomal recessive, G2P) PMID:35108495; strong (autosomal recessive, PanelApp Australia) PMID:35108495
